# decreased Leydig cell number

Organism: Mus musculus
Source: Mouse Genome Informatics, Mammalian Phenotype annotations of single-gene genotypes

decreased number of the interstitial cells found adjacent to the seminiferous tubules in the testicle that produce testosterone in the presence of luteinizing hormone

Genes whose perturbation gives this phenotype (21):
- Acox1 (acyl-Coenzyme A oxidase 1, palmitoyl): Acox1<tm1Jkr>/Acox1<tm1Jkr> PMID:8798738
- Ar (androgen receptor): Ar<tm1.1Verh>/Y PMID:15919750
- Bcs1l (BCS1 homolog, ubiquinol-cytochrome c reductase complex chaperone): Bcs1l<tm1.1Levp>/Bcs1l<tm1.1Levp> PMID:21274865
- Bmi1 (Bmi1 proto-oncogene, polycomb ring finger): Bmi1<tm1Brn>/Bmi1<tm1Brn> PMID:29559852
- Cdk4 (cyclin dependent kinase 4): Cdk4<tm1Bbd>/Cdk4<tm1Bbd> PMID:10319860
- Dhh (desert hedgehog): Dhh<tm1Amc>/Dhh<tm1Amc> PMID:11090455
- Egr1 (early growth response 1): Egr1<tm1Pch>/Egr1<tm1Pch> PMID:9440815
- Fam20c (FAM20C, golgi associated secretory pathway kinase): Fam20c<tm1Lex>/Fam20c<tm1Lex> PMID:22732358
- Kiss1 (KiSS-1 metastasis-suppressor): Kiss1<tm1Rla>/Kiss1<tm1Rla> PMID:17595229
- Kiss1r (KISS1 receptor): Kiss1r<tm1Gstn>/Kiss1r<tm1Gstn> PMID:14652023; Kiss1r<tm1Rla>/Kiss1r<tm1Rla> PMID:17595229; Kiss1r<tm1.1Lex>/Kiss1r<tm1.1Lex> PMID:22067321
- Lhb (luteinizing hormone beta): Lhb<tm1Kmr>/Lhb<tm1Kmr> PMID:15569941
- Lhcgr (luteinizing hormone/choriogonadotropin receptor): Lhcgr<tm1Hht>/Lhcgr<tm1Hht> PMID:11145748; Lhcgr<tm1Zmlei>/Lhcgr<tm1Zmlei> PMID:11145749
- Nf1 (neurofibromin 1): Nf1<Mhdadsk9>/Nf1<+> PMID:30571760
- Nhlh2 (nescient helix loop helix 2): Nhlh2<tm1Irk>/Nhlh2<tm1Irk> PMID:9090387
- Plekha1 (pleckstrin homology domain containing A1): Plekha1<Gt(ROSA)82Sor>/Plekha1<Gt(ROSA)82Sor> PMID:19056881
- Prokr2 (prokineticin receptor 2): Prokr2<tm1Api>/Prokr2<tm1Api> PMID:16537498
- Sgpl1 (sphingosine phosphate lyase 1): Sgpl1<Gt(ROSA)78Sor>/Sgpl1<Gt(ROSA)78Sor> PMID:19056881
- Sh2b1 (SH2B adaptor protein 1): Sh2b1<tm1Ayos>/Sh2b1<tm1Ayos> PMID:11940664
- Sirt1 (sirtuin 1): Sirt1<tm1Mcby>/Sirt1<tm1Mcby> PMID:18987333
- Wdr11 (WD repeat domain 11): Wdr11<Gt(Ayu21-KBW205)Imeg>/Wdr11<Gt(Ayu21-KBW205)Imeg> PMID:29263200
- Wwox (WW domain-containing oxidoreductase): Wwox<tm1Ria>/Wwox<tm1Ria> PMID:18974271

Further genes annotated to more specific terms (2):
- Bcl2l2 (BCL2-like 2)
- Gnrh1 (gonadotropin releasing hormone 1)

Identifier: MP:0005536
Synonyms: reduced Leydig cell number
Parent terms: is a abnormal Leydig cell morphology
Child terms with annotated genes: absent Leydig cells (4)
